# PMC6476043 F1

Organism: Homo sapiens
Source: Enrichr library PFOCR Pathways 2023
Set type: genes read from a pathway figure of a published paper
Resource: https://pfocr.wikipathways.org/

Genes (14):
TLR4 TRAF3 MYD88 IL22B CXCL10 IL10 IL22 TRAF6 IL4 IL2 IL21 IRF3 IL6 IRF7

Study: PMC6476043
